Infantile hemangioma
Homo sapiens, DisGeNET, all sources

UMLS: C4317089
Class: Neoplastic Process

Score 0.3 or more (1):
FLT4

Score 0.1 to 0.3 (1):
VEGFA

Score below 0.1, mostly text-mined (80):
SLC2A1, IGF2, REN, ACE, FLT1, KDR, ADRB2, AGT, CD34, ESR1, MTOR, HIF1A, NOTCH3, PECAM1, SERPINF1, PTPRC, THBS1, TP53, CYTOR, ADRB1, JAG1, AGTR1, ANG, ANGPT1, ANGPT2,
ANXA6, ATF4, VPS51, MS4A1, CDKN1C, CDKN2A, CPA1, EIF4EBP1, FOXO1, FSHR, IFNG, IL6, MAG, MCL1, MAP3K3, MMP9, PDCD1, PDGFRB, PIK3CA, PIK3CB, PIK3CD, PIK3CG, RPS6, CCL2, THY1,
VEGFC, PROM1, CD163, SEMA3E, ATP6AP2, NDRG1, CTCF, C1GALT1C1, CD274, SOX18, KRT20, DLL4, PORCN, PDGFD, ANTXR1, UBASH3B, PAPLN, CTCFL, LINC00342, MALAT1, LIN28B, MIR139, MIR187, MIR382, MIR424,
ECSCR, UCA1, MIR939, MIR4295, H3P10
